WASF1 (Homo sapiens): relations recorded in curated interaction databases

WASF1 interacts with ABI1 (IntAct/BioGRID/HPRD) [PMID 15048123, 26344197, 26496610, 27173435, 31980649, 35271311 and 1 more]; ABI2 (IntAct/DIP/BioGRID) [PMID 19363480, 21107423, 24357318, 24439376, 28514442, 33961781 and 1 more]; ABI3 (IntAct/BioGRID) [PMID 32296183]; ABL1 (BIND/IntAct/BioGRID/HPRD) [PMID 10970852, 18559503]; ACTA1 (IntAct) [PMID 9843499, 9889097]; ACTB (HPRD) [PMID 10381382]; ACTG1 (BIND/BioGRID/HPRD) [PMID 10970852, 35271311]; ACTR2 (HPRD) [PMID 9889097, 11052943, 15834156]; ACTR3 (BioGRID/HPRD) [PMID 9889097, 11052943, 12829704, 29386393, 34079125]; AIPL1 (IntAct/BioGRID) [PMID 27173435]; AMZ1 (IntAct/BioGRID) [PMID 28514442, 33961781]; ARHGAP12 (BioGRID) [PMID 33961781]; ARL4C (BioGRID) [PMID 35844135]; ATP2A2 (DIP) [PMID 24357318]; ATP6V1C2 (IntAct/BioGRID) [PMID 26186194, 28514442, 33961781]; BAD (HPRD) [PMID 12931191]; BAIAP2 (IntAct/BioGRID) [PMID 11130076, 33961781, 35271311]; BRK1 (IntAct/DIP/BioGRID/HPRD) [PMID 12181570, 19363480, 21107423, 24357318, 24439376, 33961781 and 1 more]; CBLC (IntAct/BioGRID) [PMID 28514442, 33961781]; CCDC196 (IntAct/BioGRID) [PMID 32296183]; CDC42 (HPRD) [PMID 12181570]; CDH23 (IntAct/BioGRID) [PMID 27173435]; CDIPT (DIP) [PMID 24357318]; CDK5 (HPRD) [PMID 16862120]; CFTR (IntAct) [PMID 36012204].
WASF1 interacts with CGB2 (IntAct/BioGRID) [PMID 28514442, 33961781]; CRK (HPRD) [PMID 15834156]; CSNK1G3 (BioGRID) [PMID 35271311]; CXCL8 (HPRD) [PMID 16862120]; CYFIP1 (IntAct/DIP/BioGRID) [PMID 19363480, 21107423, 21946561, 24357318, 24439376, 26344197 and 2 more]; CYFIP2 (BioGRID/HPRD) [PMID 12181570, 26344197, 35271311]; DNMBP (BioGRID/HPRD) [PMID 14506234]; DST (DIP) [PMID 24357318]; EFHC1 (IntAct/BioGRID) [PMID 32296183]; EPHB2 (IntAct/BioGRID) [PMID 35384245]; FGFR1 (IntAct/BioGRID) [PMID 35384245]; FNBP1L (BioGRID) [PMID 26344197]; FYN (HPRD) [PMID 10532312]; GNAI1 (HPRD) [PMID 16530190]; GRB2 (IntAct/BioGRID/HPRD) [PMID 9307968, 32296183]; HSF2BP (IntAct/BioGRID) [PMID 32296183]; IFT20 (IntAct/BioGRID) [PMID 25416956]; IGF1R (IntAct/BioGRID) [PMID 35384245]; IL12A (HPRD) [PMID 16862120]; ING5 (IntAct/BioGRID) [PMID 32296183]; KCNK3 (IntAct) [PMID 36012204]; KRT18 (DIP) [PMID 24357318]; KRT19 (DIP) [PMID 24357318]; KRT8 (DIP) [PMID 24357318]; LCP1 (DIP) [PMID 24357318].
WASF1 interacts with LIMA1 (DIP) [PMID 24357318]; LMO2 (IntAct/BioGRID) [PMID 32296183]; LRRK2 (IntAct) [PMID 24725412]; MAPKAPK2 (BioGRID) [PMID 12829704]; MAPT (IntAct) [PMID 35063084]; MED20 (IntAct/BioGRID) [PMID 25281560]; MPDZ (BioGRID) [PMID 33961781]; MYO18A (DIP) [PMID 24357318]; NCF1 (HPRD) [PMID 12855698]; NCK1 (BioGRID/HPRD) [PMID 8605018, 33961781]; NCK2 (IntAct/BioGRID) [PMID 26186194, 28514442, 32296183, 33961781]; NCKAP1 (IntAct/DIP/BioGRID/HPRD) [PMID 12181570, 19363480, 21107423, 21946561, 24357318, 24439376 and 5 more]; NHSL1 (DIP/BioGRID) [PMID 24357318, 35271311]; NHSL2 (IntAct/BioGRID) [PMID 28514442, 33961781]; NHSL3 (BioGRID) [PMID 33961781, 35271311]; NLGN1 (IntAct) [PMID 24439376]; NR3C1 (BioGRID) [PMID 31182584]; NTRK1 (BioGRID) [PMID 25921289]; NXN (IntAct/BioGRID) [PMID 27173435]; NYAP2 (BioGRID) [PMID 21946561]; OSTF1 (BioGRID) [PMID 32296183]; PCDH10 (IntAct) [PMID 24439376]; PCDH17 (IntAct) [PMID 24439376]; PFN1 (IntAct/BioGRID/HPRD) [PMID 9843499, 35271311]; PFN2 (IntAct) [PMID 9843499].
WASF1 interacts with PIK3C2A (DIP) [PMID 24357318]; PIK3R1 (IntAct) [PMID 21946561]; PRKACA (BioGRID) [PMID 10970852]; PRKAR2A (BIND/BioGRID/HPRD) [PMID 10970852]; PSTPIP1 (HPRD) [PMID 9804817]; PTPN12 (BioGRID) [PMID 18559503]; PTPRE (IntAct/BioGRID) [PMID 27880917]; RAC1 (DIP/BioGRID/HPRD) [PMID 9843499, 12181570, 19363480, 31871319]; RAC2 (BioGRID) [PMID 31871319]; RAC3 (BioGRID) [PMID 31871319]; RHOB (BioGRID) [PMID 34079125]; RYK (BioGRID) [PMID 21875946]; SORBS2 (IntAct/BioGRID) [PMID 11130076, 18559503]; SORBS3 (IntAct) [PMID 16483316]; SRGAP3 (BIND/HPRD) [PMID 12447388]; TCF4 (IntAct/BioGRID) [PMID 25609649]; TIMM50 (IntAct/DIP/BioGRID) [PMID 24357318, 28514442]; TNIP2 (BioGRID) [PMID 27609421]; TRAF2 (IntAct/BioGRID) [PMID 32296183]; TRIM14 (BioGRID) [PMID 29053956]; TRIM25 (BioGRID) [PMID 29117863]; TRIM67 (BioGRID) [PMID 36215168]; TRIP10 (IntAct/BioGRID) [PMID 25416956, 26344197, 32296183]; TXNDC9 (BioGRID) [PMID 22939629]; UBXN11 (IntAct/BioGRID) [PMID 26186194, 28514442, 33961781].
WASF1 interacts with WAS (HPRD) [PMID 11052943]; WASF2 (DIP/BioGRID) [PMID 24357318, 35271311, 35831314]; WASF3 (DIP/BioGRID) [PMID 24357318, 35271311]; WASHC3 (IntAct/BioGRID) [PMID 28514442, 33961781]; WASL (BioGRID/HPRD) [PMID 11052943, 26344197]; YWHAB (IntAct/BioGRID) [PMID 28514442, 33961781, 35271311]; YWHAE (BioGRID) [PMID 35271311]; YWHAG (IntAct/BioGRID) [PMID 28514442, 33961781, 35271311]; YWHAH (IntAct/BioGRID) [PMID 28514442, 33961781]; YWHAZ (BioGRID) [PMID 35271311]; ZC3H15 (BioGRID) [PMID 22939629]; ZNF511 (IntAct/BioGRID) [PMID 26186194, 28514442, 33961781]; ZNF746 (BioGRID) [PMID 25315684]; ZRANB1 (BioGRID) [PMID 35944360].